Organism: Homo sapiens
Source: GenCC gene-disease validity submissions

Genes (1):
- IL6 (interleukin 6): definitive (autosomal dominant, G2P) PMID:11001912

Disease: Kaposi sarcoma, susceptibility to
Identifier: MONDO:0007845
